fermentative growth: increased (maltose)
Saccharomyces cerevisiae S288C, Saccharomyces Genome Database phenotype annotations

Parent terms: is a fermentative growth: increased

Genes whose perturbation gives this phenotype (1):
- MAL62: overexpression, classical genetics, maltose fementation and leavening ability are enhanced PMID:22669197
